Organism: Homo sapiens
Source: Harmonizome dataset COSMIC Cell Line Gene CNV Profiles
Set type: cell line
Association: gene-cell line associations by copy number variation of gene across cell lines
Measurement: copy number variation by microarray

Low copy number (1):
UGT2B28

Gene list: HCC-15
